abnormal aorta morphology
Mus musculus (genes given as human orthologs), Harmonizome dataset MPO Gene-Phenotype Associations

any structural anomaly of the main trunk of the systemic arterial system that originates from the base of the left ventricle of the heart and extends to the abdomen at the point where it branches into the common iliac arteries (Mammalian Phenotype Ontology, MP_0000272)

Link: http://www.informatics.jax.org/searches/Phat.cgi?id=MP:0000272
Set type: phenotype
Association: gene-phenotype associations from phenotyping studies of knockout mice
Measurement: association by various assays depending on phenotype

Genes (148):
- MRTFB (myocardin related transcription factor B)
- ACTA2 (actin alpha 2, smooth muscle)
- PRRX1 (paired related homeobox 1)
- GLA (galactosidase alpha)
- MGRN1 (mahogunin ring finger 1)
- LEFTY1 (left-right determination factor 1)
- DNAH5 (dynein axonemal heavy chain 5)
- PITX2 (paired like homeodomain 2)
- SUFU (SUFU negative regulator of hedgehog signaling)
- PEPD (peptidase D)
- HRAS (HRas proto-oncogene, GTPase)
- POLDIP2 (DNA polymerase delta interacting protein 2)
- SEC24B (SEC24 homolog B, COPII component)
- PATZ1 (POZ/BTB and AT hook containing zinc finger 1)
- INVS (inversin)
- CFC1 (cryptic, EGF-CFC family member 1)
- TBC1D32 (TBC1 domain family member 32)
- TMEM67 (transmembrane protein 67)
- FBLN5 (fibulin 5)
- EDNRA (endothelin receptor type A)
- DNM2 (dynamin 2)
- EFEMP2 (EGF-like fibulin extracellular matrix protein 2)
- IFT27 (intraflagellar transport 27)
- DNAH11 (dynein axonemal heavy chain 11)
- FLNA (filamin A)
- TGFBR2 (transforming growth factor beta receptor 2)
- LOX (lysyl oxidase)
- CCM2 (CCM2 scaffold protein)
- FUZ (fuzzy planar cell polarity protein)
- ATP2A2 (ATPase sarcoplasmic/endoplasmic reticulum Ca2+ transporting 2)
- KLF2 (KLF transcription factor 2)
- S1PR1 (sphingosine-1-phosphate receptor 1)
- BMP5 (bone morphogenetic protein 5)
- KAT6A (lysine acetyltransferase 6A)
- CPLANE1 (ciliogenesis and planar polarity effector complex subunit 1)
- HBEGF (heparin binding EGF like growth factor)
- BMPR2 (bone morphogenetic protein receptor type 2)
- SLC2A10 (solute carrier family 2 member 10)
- HOXA1 (homeobox A1)
- PRDM1 (PR/SET domain 1)
- NOX1 (NADPH oxidase 1)
- TIMP1 (TIMP metallopeptidase inhibitor 1)
- EMILIN1 (elastin microfibril interfacer 1)
- VAV2 (vav guanine nucleotide exchange factor 2)
- MGP (matrix Gla protein)
- LTBP1 (latent transforming growth factor beta binding protein 1)
- CRKL (CRK like proto-oncogene, adaptor protein)
- FOXC1 (forkhead box C1)
- ENPP1 (ectonucleotide pyrophosphatase/phosphodiesterase 1)
- PLOD1 (procollagen-lysine,2-oxoglutarate 5-dioxygenase 1)
- ECE1 (endothelin converting enzyme 1)
- KRIT1 (KRIT1 ankyrin repeat containing)
- PTK2 (protein tyrosine kinase 2)
- ALDH1A2 (aldehyde dehydrogenase 1 family member A2)
- SMAD6 (SMAD family member 6)
- MIB1 (MIB E3 ubiquitin protein ligase 1)
- FOXJ1 (forkhead box J1)
- DNAI1 (dynein axonemal intermediate chain 1)
- NODAL (nodal growth differentiation factor)
- NRP1 (neuropilin 1)
- FGF19 (fibroblast growth factor 19)
- NPR1 (natriuretic peptide receptor 1)
- PTGIS (prostaglandin I2 synthase)
- MMP9 (matrix metallopeptidase 9)
- RXRA (retinoid X receptor alpha)
- KLF3 (KLF transcription factor 3)
- FBN1 (fibrillin 1)
- RERE (arginine-glutamic acid dipeptide repeats)
- PLXND1 (plexin D1)
- CCDC39 (coiled-coil domain 39 molecular ruler complex subunit)
- ATMIN (ATM interactor)
- PAXIP1 (PAX interacting protein 1)
- LRP2 (LDL receptor related protein 2)
- KIF7 (kinesin family member 7)
- CYBB (cytochrome b-245 beta chain)
- FOXC2 (forkhead box C2)
- GATA4 (GATA binding protein 4)
- ACADM (acyl-CoA dehydrogenase medium chain)
- TBX1 (T-box transcription factor 1)
- RAMP2 (receptor activity modifying protein 2)
- COL1A1 (collagen type I alpha 1 chain)
- DNAAF3 (dynein axonemal assembly factor 3)
- TLL1 (tolloid like 1)
- GJA5 (gap junction protein alpha 5)
- CHD7 (chromodomain helicase DNA binding protein 7)
- VEGFA (vascular endothelial growth factor A)
- HSPG2 (heparan sulfate proteoglycan 2)
- JUN (Jun proto-oncogene, AP-1 transcription factor subunit)
- HEY2 (hes related family bHLH transcription factor with YRPW motif 2)
- RGS5 (regulator of G protein signaling 5)
- DRC1 (dynein regulatory complex subunit 1)
- KLF5 (KLF transcription factor 5)
- ADAM19 (ADAM metallopeptidase domain 19)
- IFT140 (intraflagellar transport 140)
- BAZ1B (bromodomain adjacent to zinc finger domain 1B)
- ZIC3 (Zic family zinc finger 3)
- APOE (apolipoprotein E)
- EYA1 (EYA transcriptional coactivator and phosphatase 1)
- DLL1 (delta like canonical Notch ligand 1)
- DYNC2H1 (dynein cytoplasmic 2 heavy chain 1)
- TMEM100 (transmembrane protein 100)
- CXCR4 (C-X-C motif chemokine receptor 4)
- MUS81 (MUS81 structure-specific endonuclease subunit)
- NDST1 (N-deacetylase and N-sulfotransferase 1)
- CITED2 (Cbp/p300 interacting transactivator with ED-rich tail 2)
- ELN (elastin)
- LMNA (lamin A/C)
- COL5A1 (collagen type V alpha 1 chain)
- PKD1 (polycystin 1, transient receptor potential channel interacting)
- TFAP2A (transcription factor AP-2 alpha)
- VANGL2 (VANGL planar cell polarity protein 2)
- DLL4 (delta like canonical Notch ligand 4)
- HOXA3 (homeobox A3)
- ODAD2 (outer dynein arm docking complex subunit 2)
- BRAF (B-Raf proto-oncogene, serine/threonine kinase)
- NPRL3 (NPR3 like, GATOR1 complex subunit)
- TIMP3 (TIMP metallopeptidase inhibitor 3)
- LPIN1 (lipin 1)
- GALNT3 (polypeptide N-acetylgalactosaminyltransferase 3)
- ANKH (ANKH inorganic pyrophosphate transport regulator)
- RIPPLY3 (ripply transcriptional repressor 3)
- TMBIM1 (transmembrane BAX inhibitor motif containing 1)
- PAX3 (paired box 3)
- AP2B1 (adaptor related protein complex 2 subunit beta 1)
- MKS1 (MKS transition zone complex subunit 1)
- CSF2 (colony stimulating factor 2)
- DES (desmin)
- TGFBR1 (transforming growth factor beta receptor 1)
- ACVRL1 (activin A receptor like type 1)
- SEMA3C (semaphorin 3C)
- IDUA (alpha-L-iduronidase)
- FBLN1 (fibulin 1)
- ATP7A (ATPase copper transporting alpha)
- HECTD1 (HECT domain E3 ubiquitin protein ligase 1)
- KLF15 (KLF transcription factor 15)
- COL3A1 (collagen type III alpha 1 chain)
- TGFB2 (transforming growth factor beta 2)
- RGS2 (regulator of G protein signaling 2)
- GATA5 (GATA binding protein 5)
- PCSK5 (proprotein convertase subtilisin/kexin type 5)
- GBX2 (gastrulation brain homeobox 2)
- CHRD (chordin)
- FOXM1 (forkhead box M1)
- TAB1 (TGF-beta activated kinase 1 (MAP3K7) binding protein 1)
- PDGFB (platelet derived growth factor subunit B)
- MEGF8 (multiple EGF like domains 8)
- EDN1 (endothelin 1)
- VAV3 (vav guanine nucleotide exchange factor 3)
